Organism: Rattus norvegicus
Source: Rat Genome Database disease ontology annotations
Evidence codes: ISO sequence orthology

Genes annotated directly (37):
- Apc (APC regulator of WNT signaling pathway): ISO PMID:15447999
- Bcl2 (BCL2, apoptosis regulator): ISO from CTD PMID:16904648
- Cckar (cholecystokinin A receptor): ISO from CTD PMID:25025063
- Egfr (epidermal growth factor receptor): ISO from CTD PMID:24997986
- Erbb2 (erb-b2 receptor tyrosine kinase 2): ISO from CTD PMID:24997986
- Erbb3 (erb-b2 receptor tyrosine kinase 3): ISO from CTD PMID:24997986; ISO PMID:24997986
- Erbb4 (erb-b2 receptor tyrosine kinase 4): ISO from CTD PMID:24997986
- Ercc2 (ERCC excision repair 2, TFIIH core complex helicase subunit): ISO PMID:21283657
- Faslg (Fas ligand): disease progression, ISO PMID:15968727
- Fgf2 (fibroblast growth factor 2): ISO PMID:11478488
- Fscn1 (fascin actin-bundling protein 1): severity, ISO PMID:19259612
- Gstp1 (glutathione S-transferase pi 1): susceptibility, ISO PMID:16760134
- Hgf (hepatocyte growth factor): ISO PMID:15118756
- Il1b (interleukin 1 beta): susceptibility, ISO PMID:18940468
- Il4r (interleukin 4 receptor): ISO PMID:18798553
- Keap1 (Kelch-like ECH-associated protein 1): ISO from CTD PMID:18692501
- Kras (KRAS proto-oncogene, GTPase): ISO from CTD PMID:24997986
- Met (MET proto-oncogene, receptor tyrosine kinase): severity, ISO PMID:19956499
- Mgmt (O-6-methylguanine-DNA methyltransferase): disease progression, ISO PMID:18158568 | resistance, ISO PMID:18708406
- Mmp2 (matrix metallopeptidase 2): disease progression, ISO PMID:18665467
- Muc1 (mucin 1, cell surface associated): severity, ISO PMID:10398137
- Muc16 (mucin 16, cell surface associated): ISO PMID:17542293
- Muc2 (mucin 2, oligomeric mucus/gel-forming): ISO PMID:15260848
- Muc4 (mucin 4, cell surface associated): ISO PMID:18397823
- Muc5ac (mucin 5AC, oligomeric mucus/gel-forming): ISO PMID:15260848
- Muc6 (mucin 6, oligomeric mucus/gel-forming): ISO PMID:15260848
- Nat2 (N-acetyltransferase 2): susceptibility, ISO PMID:20972438
- Ncam1 (neural cell adhesion molecule 1): disease progression, ISO PMID:15100237
- Nos2 (nitric oxide synthase 2): ISO PMID:14704000; ISO PMID:14991947
- Nr1h2 (nuclear receptor subfamily 1, group H, member 2): ISO PMID:20679224
- Ogg1 (8-oxoguanine DNA glycosylase): susceptibility, ISO PMID:19266243; ISO PMID:20564624
- Ptgs2 (prostaglandin-endoperoxide synthase 2): ISO PMID:17575102; ISO PMID:19606394 | susceptibility, ISO PMID:19455278
- Runx3 (RUNX family transcription factor 3): ISO PMID:15471559
- Tgfb1 (transforming growth factor, beta 1): susceptibility, ISO PMID:18571008
- Thbs1 (thrombospondin 1): disease progression, ISO PMID:10427124
- Tp53 (tumor protein p53): ISO from CTD PMID:24185509
- Uchl1 (ubiquitin C-terminal hydrolase L1): ISO from CTD PMID:16965602

Further genes annotated to more specific terms (42):
Abo Ace Actr3 Antxr1 Apob Apoe Axin2 Birc3 Braf Bub1b Calr Ccr5 Cdk1 Cfl1 Clptm1l Ctnnb1 Cyp17a1 Cyp1a1 Ddr2 Dpyd Egf Gli1 Gpx3 Gstm1 Ifitm1
Il10 Junb Lrp1b Mir155 Mtus1 Pik3ca Ptch1 Rac1 Rbp4 Rictor Smad4 Tert Tgfa Tjp1 Tymp Ubr5 Xrcc1

Disease: Gallbladder Neoplasms
Tumors or cancer of the gallbladder.
Identifier: DOID:9000011
Synonyms: gallbladder neoplasm; tumor of the gallbladder
Parent terms: is a gallbladder disease; is a Gastrointestinal Neoplasms
Child terms with annotated genes: gallbladder cancer (46)
